ZNF250
Homo sapiens, miEAA, miRTarBase mature

microRNAs (30):
- hsa-miR-1270
- hsa-miR-1273h-5p
- hsa-miR-149-3p
- hsa-miR-30b-3p
- hsa-miR-3160-3p
- hsa-miR-3192-5p
- hsa-miR-3689a-3p
- hsa-miR-3689b-3p
- hsa-miR-3689c
- hsa-miR-3689d
- hsa-miR-4487
- hsa-miR-455-3p
- hsa-miR-4683
- hsa-miR-4728-5p
- hsa-miR-490-3p
- hsa-miR-5186
- hsa-miR-558
- hsa-miR-6134
- hsa-miR-620
- hsa-miR-6499-3p
- hsa-miR-6516-5p
- hsa-miR-6779-5p
- hsa-miR-6780a-5p
- hsa-miR-6785-5p
- hsa-miR-6799-5p
- hsa-miR-6851-5p
- hsa-miR-6880-5p
- hsa-miR-6883-5p
- hsa-miR-7106-5p
- hsa-miR-7851-3p
